# DCBLD1

Organism: Homo sapiens
Source: miEAA, miRTarBase mature

microRNAs (2):
hsa-miR-100-5p, hsa-miR-484
